# GOBP_REGULATION_OF_LACTATION

Organism: Mus musculus
Source: MSigDB 2026.2.Mm, GO biological process

regulation of lactation

Members (24):
- Prl2c2 (prolactin family 2, subfamily c, member 2)
- Prl3c1 (prolactin family 3, subfamily c, member 1)
- Prl3b1 (prolactin family 3, subfamily b, member 1)
- Prl2c1 (Prolactin family 2, subfamily c, member 1)
- Prl7a2 (prolactin family 7, subfamily a, member 2)
- Prl6a1 (prolactin family 6, subfamily a, member 1)
- Prl3d2 (prolactin family 3, subfamily d, member 2)
- Prl8a9 (prolactin family8, subfamily a, member 9)
- Prl5a1 (prolactin family 5, subfamily a, member 1)
- Prl2a1 (prolactin family 2, subfamily a, member 1)
- Prl2c5 (prolactin family 2, subfamily c, member 5)
- Xbp1 (X-box binding protein 1)
- Oas2 (2'-5' oligoadenylate synthetase 2)
- Prl7c1 (prolactin family 7, subfamily c, member 1)
- Prl7d1 (prolactin family 7, subfamily d, member 1)
- Prl7b1 (prolactin family 7, subfamily b, member 1)
- Prl2b1 (prolactin family 2, subfamily b, member 1)
- Prl8a8 (prolactin family 8, subfamily a, member 81)
- Prl4a1 (prolactin family 4, subfamily a, member 1)
- Prl2c3 (prolactin family 2, subfamily c, member 3)
- Prl8a6 (prolactin family 8, subfamily a, member 6)
- Prl3d1 (prolactin family 3, subfamily d, member 1)
- Prl (prolactin)
- Prl7a1 (prolactin family 7, subfamily a, member 1)

Exact source: GO:1903487
